GO term: negative regulation of endothelial cell migration
Species: Macaca mulatta
Database: Gene Ontology annotations
Description: Any process that decreases the rate, frequency, or extent of the orderly movement of an endothelial cell into the extracellular matrix to form an endothelium.
Identifier: GO:0010596
Parent terms: is a regulation of endothelial cell migration; is a negative regulation of cell migration
Regulates: negatively regulates endothelial cell migration
Child terms with annotated genes: negative regulation of blood vessel endothelial cell migration (24); negative regulation of endothelial cell chemotaxis (3)
Aspect: biological process
Evidence codes: IEA electronic annotation

Genes annotated directly: involved in, IEA (18):
- PTPRM (protein tyrosine phosphatase receptor type M)
- DLL4 (delta like canonical Notch ligand 4)
- THBS1 (thrombospondin 1)
- F6W2A6
- SP100 (SP100 nuclear antigen)
- APOH (apolipoprotein H)
- SLIT2 (slit guidance ligand 2)
- SYNJ2BP (synaptojanin 2 binding protein)
- DAB2IP (DAB2 interacting protein)
- GDF2 (growth differentiation factor 2)
- ACVRL1 (activin A receptor like type 1)
- KRIT1 (KRIT1 ankyrin repeat containing)
- BMP10 (bone morphogenetic protein 10)
- DNAJA4 (DnaJ heat shock protein family (Hsp40) member A4)
- APOE (apolipoprotein E)
- PATZ1 (POZ/BTB and AT hook containing zinc finger 1)
- ADGRB1 (adhesion G protein-coupled receptor B1)
- HMGB1 (high mobility group box 1)

Further genes annotated to more specific terms (22):
- VASH1 (vasohibin 1)
- TNF (tumor necrosis factor)
- TGFB1 (transforming growth factor beta 1)
- NOTCH1 (notch receptor 1)
- CXCL13 (C-X-C motif chemokine ligand 13)
- ANGPT4 (angiopoietin 4)
- KLF4 (KLF transcription factor 4)
- SPRED1 (sprouty related EVH1 domain containing 1)
- HRG (histidine rich glycoprotein)
- MMRN2 (multimerin 2)
- CARD10 (caspase recruitment domain family member 10)
- ATP2B4 (ATPase plasma membrane Ca2+ transporting 4)
- RGCC (regulator of cell cycle)
- GADD45A (growth arrest and DNA damage inducible alpha)
- HDAC5 (histone deacetylase 5)
- MECP2 (methyl-CpG binding protein 2)
- MEF2C (myocyte enhancer factor 2C)
- ANGPT2 (angiopoietin 2)
- TBXA2R (thromboxane A2 receptor)
- MEOX2 (mesenchyme homeobox 2)
- PDCD10 (programmed cell death 10)
- JUP (junction plakoglobin)
